Organism: Homo sapiens
Source: Harmonizome dataset PFOCR Pathway Figure Associations 2023
Set type: pathway

Genes (24):
- MTHFD1L (methylenetetrahydrofolate dehydrogenase (NADP+ dependent) 1 like)
- MTHFD1 (methylenetetrahydrofolate dehydrogenase, cyclohydrolase and formyltetrahydrofolate synthetase 1)
- TYMS (thymidylate synthetase)
- ABCG2 (ATP binding cassette subfamily G member 2 (JR blood group))
- ADORA2A (adenosine A2a receptor)
- DHFR (dihydrofolate reductase)
- AHCYL1 (adenosylhomocysteinase like 1)
- ADO (2-aminoethanethiol dioxygenase)
- SLC25A32 (solute carrier family 25 member 32)
- SHMT2 (serine hydroxymethyltransferase 2)
- MTRR (5-methyltetrahydrofolate-homocysteine methyltransferase reductase)
- MTHFD2 (methylenetetrahydrofolate dehydrogenase (NADP+ dependent) 2, methenyltetrahydrofolate cyclohydrolase)
- MTR (5-methyltetrahydrofolate-homocysteine methyltransferase)
- BHMT (betaine--homocysteine S-methyltransferase)
- FPGS (folylpolyglutamate synthase)
- BHMT2 (betaine--homocysteine S-methyltransferase 2)
- ABCC4 (ATP binding cassette subfamily C member 4 (PEL blood group))
- GART (phosphoribosylglycinamide formyltransferase, phosphoribosylglycinamide synthetase, phosphoribosylaminoimidazole synthetase)
- ATIC (5-aminoimidazole-4-carboxamide ribonucleotide formyltransferase/IMP cyclohydrolase)
- GGH (gamma-glutamyl hydrolase)
- MTHFR (methylenetetrahydrofolate reductase)
- SHMT1 (serine hydroxymethyltransferase 1)
- FOLH1 (folate hydrolase 1)
- PPAT (phosphoribosyl pyrophosphate amidotransferase)

Set: PMC3044438__F3
Identifying genomic and developmental causes of adverse drug reactions in children (Pathway Figure Optical Character Recognition, )
Study: PMC3044438
Link: https://pfocr.wikipathways.org/figures/PMC3044438__F3.html
